# IGSF10

Organism: Homo sapiens
Source: miEAA, miRTarBase mature

microRNAs (7):
- hsa-miR-148b-3p
- hsa-miR-335-5p
- hsa-miR-518a-5p
- hsa-miR-527
- hsa-miR-548aw
- hsa-miR-578
- hsa-miR-627-3p
